Organism: Mus musculus
Source: Alliance of Genome Resources curated wild-type expression
Aspect: anatomical structure

Genes expressed here (98):
- Ackr3 (atypical chemokine receptor 3): (TS20, RNA in situ) PMID:25085881; (TS20, RNA in situ) PMID:20681075
- Akt3 (Akt serine/threonine kinase 3): (TS21, RNA in situ) PMID:15328020
- Arx (aristaless related homeobox): (TS21, immunohistochemistry) PMID:14992814
- Atrx (ATRX, chromatin remodeler): (TS21, immunohistochemistry) PMID:15668733
- Auts2 (autism susceptibility candidate 2): (TS21, RNA in situ) PMID:19948250
- Basp1 (brain abundant, membrane attached signal protein 1): (TS21, RNA in situ) PMID:15328020
- Bcl11b (B cell leukemia/lymphoma 11B): (TS21, immunohistochemistry) PMID:30201687; (TS20, immunohistochemistry) PMID:30201687
- Bhlhe22 (basic helix-loop-helix family, member e22): (TS21, RNA in situ) PMID:15328020; (TS20, RNA in situ) PMID:34170322
- Bmerb1 (bMERB domain containing 1): (TS20, immunohistochemistry) PMID:25099998
- Calb1 (calbindin 1): (TS21, immunohistochemistry) PMID:19037081
- Calb2 (calbindin 2): (TS20, immunohistochemistry) PMID:15525772
- Casp3 (caspase 3): (TS20, immunohistochemistry) PMID:30201687
- Cbfa2t2 (CBFA2/RUNX1 translocation partner 2): (TS21, RNA in situ) PMID:19618476
- Cbfa2t3 (CBFA2/RUNX1 translocation partner 3): (TS21, RNA in situ) PMID:19618476
- Ccne1 (cyclin E1): (TS20, immunohistochemistry) PMID:20863901; (TS20, RNA in situ) PMID:20863901
- Ccne2 (cyclin E2): (TS20, immunohistochemistry) PMID:20863901
- Cdk5 (cyclin dependent kinase 5): (TS20, immunohistochemistry) PMID:20863901
- Cdkn1b (cyclin dependent kinase inhibitor 1B): (TS20, immunohistochemistry) PMID:20863901
- Chd8 (chromodomain helicase DNA binding protein 8): (TS20, immunohistochemistry) PMID:40967226
- Cnr1 (cannabinoid receptor 1): (TS20, RNA in situ) PMID:18973587; (TS20, immunohistochemistry) PMID:18973587
- Ctnna2 (catenin alpha 2): (TS21, immunohistochemistry) PMID:8174789
- Dab1 (disabled 1): (TS20, RT-PCR) PMID:28968791; (TS20, immunohistochemistry) PMID:12586425; 1 more
- Dcc (DCC netrin 1 receptor): (TS20, immunohistochemistry) PMID:22305526; (TS21, RNA in situ) PMID:15328020
- Dcx (doublecortin): (TS21, immunohistochemistry) PMID:18231966; (TS21, RNA in situ) PMID:15328020
- Ebf1 (early B cell factor 1): (TS20, RNA in situ) PMID:22421355
- Ebf2 (early B cell factor 2): (TS20, RNA in situ) PMID:22421355; (TS21, RNA in situ) PMID:22421355
- Ebf3 (early B cell factor 3): (TS20, RNA in situ) PMID:22421355
- Emp1 (epithelial membrane protein 1): (TS21, immunohistochemistry) PMID:10521561
- Emx2 (empty spiracles homeobox 2): (TS21, RNA in situ) PMID:15229646
- Eomes (eomesodermin): (TS20, immunohistochemistry) PMID:30201687; (TS20, immunohistochemistry) PMID:23180766; 3 more
- Epha4 (Eph receptor A4): (TS21, immunohistochemistry) PMID:14516691
- Epha5 (Eph receptor A5): (TS21, RNA in situ) PMID:15328020
- Epop (elongin BC and polycomb repressive complex 2 associated protein): (TS20, RNA in situ) PMID:23180766
- Farp2 (FERM, RhoGEF and pleckstrin domain protein 2): (TS20, RNA in situ) PMID:12935915
- Fezf2 (Fez family zinc finger 2): (TS20, RNA in situ) PMID:24618363
- Gad1 (glutamate decarboxylase 1): (TS21, knock-in reporter) PMID:22103416
- Gata2 (GATA binding protein 2): (TS20, immunohistochemistry) PMID:27321927
- Hpca (hippocalcin): (TS20, immunohistochemistry) PMID:19398467
- Id2 (inhibitor of DNA binding 2): (TS20, RNA in situ) PMID:7637581
- Il6st (interleukin 6 signal transducer): (TS21, immunohistochemistry) PMID:12097503
- Kirrel3 (kirre like nephrin family adhesion molecule 3): (TS21, RNA in situ) PMID:15908127
- Lhx9 (LIM homeobox protein 9): (TS21, RNA in situ) PMID:10756098
- Lmo4 (LIM domain only 4): (TS20, RNA in situ) PMID:19111533
- Map2 (microtubule-associated protein 2): (TS20, immunohistochemistry) PMID:10675782; (TS20, immunohistochemistry) PMID:18448089; 3 more
- Mapk8ip3 (mitogen-activated protein kinase 8 interacting protein 3): (TS21, immunohistochemistry) PMID:11274738
- Mbp (myelin basic protein): (TS21, immunohistochemistry) PMID:9736652
- Mef2c (myocyte enhancer factor 2C): (TS21, RNA in situ) PMID:15328020
- Mir124a-1 (microRNA 124a-1): (TS20, RNA in situ) PMID:19883498
- Mir124a-2 (microRNA 124a-2): (TS20, RNA in situ) PMID:19883498
- Mir124a-3 (microRNA 124a-3): (TS20, RNA in situ) PMID:19883498
- Mllt11 (myeloid/lymphoid or mixed-lineage leukemia; translocated to, 11): (TS21, RNA in situ) PMID:24839873; (TS20, knock-in reporter) PMID:35379703
- Myt1 (myelin transcription factor 1): (TS20, RNA in situ) PMID:24214099
- Myt1l (myelin transcription factor 1-like): (TS21, RNA in situ) PMID:9130664; (TS20, RNA in situ) PMID:24214099
- Ndn (necdin, MAGE family member): (TS21, RNA in situ) PMID:14643685
- Negr1 (neuronal growth regulator 1): (TS21, RNA in situ) PMID:15328020
- Neto1 (neuropilin (NRP) and tolloid (TLL)-like 1): (TS21, RNA in situ) PMID:15464227
- Neto2 (neuropilin (NRP) and tolloid (TLL)-like 2): (TS21, RNA in situ) PMID:15464227
- Neurod1 (neurogenic differentiation 1): (TS20, RNA in situ) PMID:21368052
- Neurod6 (neurogenic differentiation 6): (TS21, RNA in situ) PMID:15229646
- Neurog2 (neurogenin 2): (TS20, knock-in reporter) PMID:15328020
- Nfia (nuclear factor I/A): (TS21, immunohistochemistry) PMID:18335562
- Nfib (nuclear factor I/B): (TS21, RNA in situ) PMID:15328020; (TS21, immunohistochemistry) PMID:18335562
- Nfix (nuclear factor I/X): (TS20, RNA in situ) PMID:34170322
- Nr2f1 (nuclear receptor subfamily 2, group F, member 1): (TS20, immunohistochemistry) PMID:27321927
- Pcdh9 (protocadherin 9): (TS21, RNA in situ) PMID:15328020
- Plagl1 (pleiomorphic adenoma gene-like 1): (TS20, RNA in situ) PMID:16193498; (TS20, immunohistochemistry) PMID:16193498; 1 more
- Plp1 (proteolipid protein (myelin) 1): (TS21, immunohistochemistry) PMID:12966208
- Rbfox3 (RNA binding protein, fox-1 homolog (C. elegans) 3): (TS21, immunohistochemistry) PMID:30201687
- Reln (reelin): (TS20, immunohistochemistry) PMID:18973587; (TS20, immunohistochemistry) PMID:19398467; 7 more
- Rfng (RFNG O-fucosylpeptide 3-beta-N-acetylglucosaminyltransferase): (TS20, RNA in situ) PMID:10675782
- Robo1 (roundabout guidance receptor 1): (TS20, immunohistochemistry) PMID:19366869; (TS21, immunohistochemistry) PMID:19366869; 1 more
- Robo2 (roundabout guidance receptor 2): (TS21, immunohistochemistry) PMID:19366869; (TS20, immunohistochemistry) PMID:19366869
- Robo3 (roundabout guidance receptor 3): (TS21, immunohistochemistry) PMID:19366869; (TS20, immunohistochemistry) PMID:19366869
- Runx1t1 (RUNX1 translocation partner 1): (TS21, RNA in situ) PMID:19618476
- Rybp (RING1 and YY1 binding protein): (TS20, immunohistochemistry) PMID:16055728
- Ryr1 (ryanodine receptor 1, skeletal muscle): (TS20, immunohistochemistry) PMID:11860456
- Ryr2 (ryanodine receptor 2, cardiac): (TS20, immunohistochemistry) PMID:11860456
- S1pr1 (sphingosine-1-phosphate receptor 1): (TS21, RNA in situ) PMID:12401212
- Sar1b (secretion associated Ras related GTPase 1B): (TS20, immunohistochemistry) PMID:33002559
- Sema3c (sema domain, immunoglobulin domain (Ig), short basic domain, secreted, (semaphorin) 3C): (TS21, RNA in situ) PMID:15328020
- Slc17a7 (solute carrier family 17 (sodium-dependent inorganic phosphate cotransporter), member 7): (TS21, RNA in situ) PMID:17651422; (TS21, immunohistochemistry) PMID:15229646
- Slc1a1 (solute carrier family 1 (neuronal/epithelial high affinity glutamate transporter, system Xag), member 1): (TS20, immunohistochemistry) PMID:19398467
- Snca (synuclein, alpha): (TS20, immunohistochemistry) PMID:19885730
- Sox5 (SRY (sex determining region Y)-box 5): (TS21, RNA in situ) PMID:22735158
- Srgap2 (SLIT-ROBO Rho GTPase activating protein 2): (TS20, RNA in situ) PMID:19137586
- Srgap3 (SLIT-ROBO Rho GTPase activating protein 3): (TS20, RNA in situ) PMID:19137586
- St18 (suppression of tumorigenicity 18): (TS20, RNA in situ) PMID:24214099
- Tbr1 (T-box brain transcription factor 1): (TS21, immunohistochemistry) PMID:30201687; (TS20, RT-PCR) PMID:28968791; 5 more
- Tle2 (transducin-like enhancer of split 2): (TS21, RNA in situ) PMID:22735158
- Tle3 (transducin-like enhancer of split 3): (TS21, RNA in situ) PMID:22735158
- Tle4 (transducin-like enhancer of split 4): (TS21, RNA in situ) PMID:22735158
- Trp73 (transformation related protein 73): (TS20, RNA in situ) PMID:21467208
- Trpc6 (transient receptor potential cation channel, subfamily C, member 6): (TS21, RNA in situ) PMID:19094061
- Tubb2b (tubulin, beta 2B class IIB): (TS20, immunohistochemistry) PMID:28663132
- Tubb3 (tubulin, beta 3 class III): (TS20, immunohistochemistry) PMID:21368052; (TS20, immunohistochemistry) PMID:18973587; 8 more
- Tubb5 (tubulin, beta 5 class I): (TS20, RNA in situ) PMID:23246003
- Unc5d (unc-5 netrin receptor D): (TS21, RNA in situ) PMID:15328020
- Zfpm2 (zinc finger protein, multitype 2): (TS20, immunohistochemistry) PMID:27321927

Structure: cortical preplate
Identifier: EMAPA:35261
Parent terms: part of cerebral cortex
